GO term: regulation of T cell mediated immunity
Species: Mus musculus
Database: Gene Ontology annotations
Description: Any process that modulates the frequency, rate, or extent of T cell mediated immunity.
Identifier: GO:0002709
Synonyms: regulation of T lymphocyte mediated immunity; regulation of T-cell mediated immunity; regulation of T-lymphocyte mediated immunity
Parent terms: is a regulation of lymphocyte mediated immunity; is a regulation of adaptive immune response based on somatic recombination of immune receptors built from immunoglobulin superfamily domains
Regulates: regulates T cell mediated immunity
Child terms with annotated genes: regulation of type IV hypersensitivity (4); regulation of T cell mediated cytotoxicity (52); regulation of T cell antigen processing and presentation (1); negative regulation of T cell mediated immunity (35); positive regulation of T cell mediated immunity (84); regulation of T cell cytokine production (41); regulation of T cell mediated immune response to tumor cell (22); regulation of peripheral T cell tolerance induction (3)
Aspect: biological process
Evidence codes: ISO sequence orthology

Genes annotated directly (1):
- Dpp4 (dipeptidylpeptidase 4): involved in, ISO

Further genes annotated to more specific terms (120):
H2-M3, H2-Q6, Fbxo38, Rsad2, Klhl22, Zp3, Dusp22, Azgp1, Foxp3, Cd55b, Dennd1b, Ceacam1, Il7r, H2-D1, Smad7, Raet1c, Klrd1, H2-T23, Cd80, Raet1d, Hmgb1, Gata3, Il12b, Ppp3cb, Il20rb,
H2-K1, Il12a, Slc22a13, Ifnb1, Mr1, H2-T5, Tap2, H2-Q10, Cd55, Raet1b, Prkaa1, Il4i1, Cd1d1, Usp5, B2m, Raet1a, H60b, 4930438A08Rik, Fut7, Sectm1b, Pvr, Raet1e, Stx7, Prkcz, Hspa8,
H2-L, Btla, Ccr2, Ripk3, Nmu, Cd81, Ifng, Arid5a, Malt1, Il1b, Traf2, Xcl1, Sectm1a, H2-Q9, Cd274, Il4, Map3k7, Zbtb1, Slamf1, Ahr, H2-M10.1, Ager, Nod2, Ptprc, Ufl1,
Il1r1, Lag3, Hfe, H60c, Fzd5, Cd7, Nlrp3, Nectin2, H2-M9, Arg1, Sash3, Clec4g, Il23a, H2-Q7, Il6, H2-M1, Fadd, Mapk3, Pdcd1, Cd24a, Nckap1l, Traf6, Tnfrsf14, Trpm4, Il18r1,
Nmur1, Tnfsf4, Cyrib, Tnfrsf1b, Ywhag, H2-Q8, Il18, Muc4, Tbx21, H2-T3, Was, H2-M2, Pnp, H2-M11, Lao1, Vsir, Spn, H2-T24, P2rx7, Hspd1
